Organism: Homo sapiens
Source: ENCODE eCLIP, as collected in the RBP Gene Set Collection v1.0
Content: genes whose RNA carries reproducible eCLIP peaks of the protein in the named cell line

Bound RNAs (1450):
IQGAP2, ZNF121, GOSR2, ZNF407, MCCC2, ERMP1, TRAM2, EEF1E1-BLOC1S5, USP3, SUGCT, SLC1A2, CDKAL1, CTNND1, WDR27, SLC38A1, AKNAD1, PPM1H, GNPAT, FHIT, ENPP3, ETNK1, PLEKHA6, FBXW7, CHD1L, TBC1D4,
PSMC2, NR2F1, GMDS, WRN, UMAD1, ZFHX3, ZRANB3, ASXL2, DPY19L1, DNAJC3, TRIM44, GSN, XYLB, EVA1A, CIRSR, DPY30, SUV39H2, ELOVL2, GCA, LEO1, ZFR, CPPED1, TNPO3, SENP6, SORBS1,
GALNT2, DISC1FP1, WWTR1, HACD2, ZNF264, PAH, PEX13, SAMD4B, FOXP4, TOM1L1, HSD17B11, SCMH1, HABP4, ZNF782, KAT6A, DLGAP4-AS1, MAP3K4, CAPZB, DAP, PTK2, SAMD5, SMCHD1, LCMT1, MCM3AP, CHSY1,
FBH1, ANKRD13D, TMEM242, EXOC6, MROH1, LGR5, UGGT2, UBR3, ANP32A, FAM120A, MERTK, RREB1, ZEB1, NXF1, RBMS1, CABIN1, NCOR1, ST7, DPY19L1P1, SMARCA4, MICU3, UCHL5, TNKS, HCG18, SPPL3,
EPB41L2, TNS3, LCLAT1, DDX19B, NACA, ROCK2, HNMT, MRPL19, N4BP2L1, XGY2, UBE2Q2P1, NCK1, MIR34AHG, ITPR2, ATF7-NPFF, AGFG2, ZBTB20, GOLGA4, NFATC3, KDM6A, PRAG1, PTPRA, AEBP2, EXOC4, MIR497HG,
ORC4, SCD, RMND1, HDIP1, RICTOR, MAP2K4, USP24, ASTN2, CNOT2, TMEM263, SLC25A36, WDR20, STX16-NPEPL1, SIPA1L1, RBL2, OGFOD1, RSRC1, SCFD1, AHCYL2, SRBD1, TMEM131, COQ8A, ZMYM2, SELENOI, ATP11C,
IL4I1, RPS6KB1, FTX, WDFY3, EIF4G3, ARHGAP17, GAS2, PTPRN2, USO1, DHX35, DENND4A, SMAD3, DTYMK, FAF1, DAD1, GLS, SEC31A, TMEM248, ZC3H11A, ODR4, SF3B4, SDK1, ALMS1, ZNF780A, PDS5A,
PFKFB4, MYBL2, SMAD3-DT, DDX42, GCFC2, PCSK6, SLC38A10, PPFIA1, VAPB, IARS1, XRRA1, SSUH2, PSMA5, TBL1XR1, RALA, SUMF1, CUL1, EVA1A-AS, HMBOX1, RAD51B, ACBD6, ARHGAP18, NPAS2, PANK3, FNDC3B,
TCF7L2, EPHA2, TPT1-AS1, KIAA1958, MIR924HG, COBLL1, SLX4IP, SLC7A2, OLA1, MAGI1-IT1, SH3BGRL2, GMCL1, SRPK1, GRAMD2B, ZMAT3, ACIN1, FBXL4, PIEZO2, CLCC1, KYNU, PHLDB2, SLAIN2, ARFGEF2, PSMG4, TPP2,
MASTL, TTL, SHLD2, PPARD, E2F3, ANO9, NRDC, CSNK1D, RAB6A, ZFYVE27, KLHDC10, WDR70, NAP1L4, KLHL26, GCLC, BTAF1, ASB3, JMJD1C, INTS7, ATRN, KRABD5, SLC2A3P1, CCNY, PTPN1, ARHGAP5,
LMBR1, RRM2, TMEM140, NOS1AP, PRKAA2, BPHL, HIVEP2, DIP2B, ECHDC1, ADGRD1, ZNF644, TEX10, EDRF1, SPTLC3, TMEM161B-DT, SMC5, TLK2, FAM193A, USP9Y, MTG1, D2HGDH, ZNF189, TSNARE1, TNFSF4, ATP5F1C,
FNDC3A, GATAD2A, CNOT6, TDP2, CENPK, MIPOL1, CAPZA1, USB1, HSD17B4, PHYKPL, ELF2, IMMP2L, ERF, ANO6, SLC2A13, DLGAP4, NUP153, GPC6, ST6GAL1, PLEKHA1, PAK2, GINS1, DPYSL2, RPE, NSL1,
CFAP298, TJAP1, ACP1, ADCY9, ERCC1, NPSR1-AS1, TNRC6C, LYPLA1, CHCHD6, AFG2A, SPOP, ZHX2, NFIA, BCL2L11, STAU2, DEK, SH3D19, PCGF3, NDUFAF2, PDPR, CFAP298-TCP10L, MREG, FASTKD5, FTCD, TIMMDC1,
MGMT, EYA3, MAPK8, SMAD2, CNKSR3, TAS2R14, MAP4K3, ZNF516, RALY, SND1, AP3B1, ANKRD11, KDM5A, MAGI3, RAPH1, BTBD3, SH3PXD2A, SAMD4A, PPP6R2, ZNF800, SMURF2P1, GPR75, ATP9A, NSUN6, ARHGEF1,
CDHR3, MIX23, NAPEPLD, NELFA, POLK, C2orf42, UBE3A, KIAA0753, WWP1, PKP4, APRG1, MACROD1, NHSL1, AOPEP, DERA, CLEC2D, WWOX, LINC03009, RAB10, TMED3, KIF13A, AMBRA1, PPP1R9A, CDC73, SUMO1,
JPX, VPS13B, SLC39A11, GAB1, PGGT1B, POLE3, TCP1, UCK2, SLC25A13, TOX3, PROC, NUP62, CORO1C, RAB43, EZH2, CNNM2, UTRN, TSLIG2, MRNIP, RELN, ITGB1, PARP12, ATP6V0A1, REV1, GPBP1,
PLOD2, PSMB1, CDYL, NAPB, SNX13, RELCH, TULP4, PPP3R1, TRA2B, ARF3, MEMO1, NARS2, PPARGC1A, ADNP2, PRRT3-AS1, SCRIB, NAP1L1, ATF7, USP36, NCKAP1, LNP1, GTPBP10, TNXB, TCERG1, PAN3,
AFF1, CDC7, EPB41L1, STXBP6, ZFAS1, BPNT2, ZNF292, ZNF331, RSKR, U2AF2, ZNRF3, SORL1, ZNF37A, PPARA, ENTPD6, UBOX5, PRDX6-AS1, RBFOX2, ZBED4, MRPS21, INVS, FGL1, RAPGEF5, HDLBP, LINC00852,
RFX7, XRCC5, DIAPH1, RUFY3, FNIP1, ZNF704, UBTD2, METTL21A, ZNF445, RASGRF2, PEDS1-UBE2V1, ZSWIM5, GALNT1, USP31, PHF14, ARL17B, TCF12, BMPR1A, NGDN, MRPS28, ZNF710, SMOC1, PDS5B, VPS13A, TTC6,
IP6K1, RBM4, DLG1, GPAM, NUBPL, RPN2, HADH, IMMP1L, PLCG1, AACS, COPB2, SHANK3, ADAM10, KCMF1, HELLS, PARAIL, GCNT2, ANAPC4, EDA, DST, ASXL1, MYADM, ASAP1, EVI5, EIF3E,
SMYD3, LNCAROD, CAPRIN1, PARD3, FOXK2, UCHL3, NCOA6, RARS2, ARL17A, TRPC4AP, TASP1, ACTR3, NUTM2B-AS1, KLHL14, KRIT1, CALCRL-AS1, DARS1-AS1, KCTD3, TENT4A, TAOK2, CHDH, RNF213, CPQ, MAP2K1, SEPTIN2,
MIR3142HG, APTX, KDM7A, MKLN1, DCDC2, SLC22A23, ZFC3H1, SAMTOR, STRN3, NPEPL1, SLC2A9, SAR1A, ENAH, ZNF44, PHF3, MSI2, ACTN1, LGR4, INSIG2, CAPN10, ANKRD17, EIPR1, PIK3CA, TAS2R4, TAF4,
POLH, CA3, PCBP1-AS1, PPP6R3, PUM2, ARSB, UBAC2, SPAG9, SNX10, UXS1, YWHAZ, PRORP, ZDHHC7, CPD, KLHL23, SEPTIN9, PPP2R3C, SLC44A1, ATXN10, AGPAT5, ADNP, SCN9A, ARL13B, ZFAND6, SMYD2,
ANKRD12, PHLPP1, RSBN1, PPA2, CEACAM1, RNF128, TCEA1, SETD5, ZDHHC14, CTNNBL1, PLCB1, L3MBTL4, ATP2B1, RAB28, PROS1, CDC45, FBXO34, PVT1, DROSHA, NOL10, TRMT11, MED13L, RASA2, TGFBR3, ACP6,
ARID1B, PLEKHB2, MARCHF7, REPS1, CDC14B, NDEL1, PMS1, TFPI, ANAPC10, USP34, ABCG8, SUPT6H, KDM4A, LRCH1, CD46, LSM14A, CCDC144NL-AS1, CMIP, NAA15, HSF2, TEAD1, RUNX1, CCDC93, UBA1, LINC-PINT,
GNAQ, TMEM135, SPDYA, LSS, FASTKD2, PANK2, CRYBB2P1, MAN1A1, SFXN5, TAB2, FOCAD, DAB2IP, CAPRIN2, ALCAM, TGOLN2, TRIM24, G2E3, TJP2, EPHX2, SNX14, ARF1, KRR1, DBNL, ST7-OT4, MICA,
AP3S2, PARN, RABGAP1L, CHN2, LANCL1, ATP11A, SPATS2L, AGTPBP1, EGLN1, ELP3, SF3B1, SNX9, TMEM170B, CAVIN2-AS1, RNGTT, ABCD3, COMMD10, KANSL1, CNOT3, UBA6, MBNL1, SMAD5, ARFIP1, MTM1, SRP54-AS1,
PLD5P1, PTPRG, PRR4, EP400, WDR4, CAMKMT, DENND1A, KPNA5, SLC25A26, SLC12A4, ZNF26, TM2D3, ACSS2, HDHD2, ZC3H14, FAM135A, STRBP, PCGF5, WDR33, ZBED6, ARMC9, SMURF1, GPR35, UVSSA, TOP1,
ARHGAP12, ADGRG6, STK38L, CCDC15, CTNNB1, FREM1, HELZ, TMEM161B, ZNF430, RNF123, TAB3, EHBP1, TVP23C-CDRT4, DCAF8, ELOVL6, EHMT1, NR5A1, ZNF680, PTPN18, SOX5, MRPS5, YIPF6, ABTB3, PPP1R12C, RAD23B,
TNS1, ZNF721, NSMCE2, MTSS2, WDSUB1, APC, DAZAP1, GRB2, ZNF496, STK39, PCM1, ZC2HC1A, ZSCAN5A, MARK2, CFDP1, PGK1, SORBS2, MED13, KIAA0232, NDUFS4, PPP2R2A, ATF7IP2, ERCC6L2, KLHL18, UBFD1,
SSR1, NDUFA10, RALGAPB, SLMAP, ADIPOR2, LEMD3, FOXP4-AS1, MPZL1, CEP192, TTC28, ASMER1, ATR, SNX5, TRAK1, SH3PXD2B, FLJ42393, DSE, PPARG, FIGN, NAV2, ABCA1, LINC01572, GLUD1, PDE4D, GRIPAP1,
LCOR, AP3S1, GPHN, ATP9B, TTC21B, NFX1, RNF220, HACE1, BRD7, AUH, NPHP3-ACAD11, PLXNB1, TRIP12, PTPRK, DGCR8, TEX2, SLC66A2, MARK3, NBAS, CMTM8, HLTF, SOX13, GRK5, NCOA2, NEDD4L,
BLCAP, WDR82, GNB1, N4BP2L2-IT2, ACSL3, CAMSAP1, PHKA2, CHM, SPOPL, RERE, UBA3, PHF20, FOXO1, RBM14-RBM4, VWA8, HIVEP1, AKAP1, RNPEP, PIGN, CD2AP, LTN1, GIGYF2, OSBPL10, CHD6, ZNRF1,
ACSL4, RPS6KA3, MYLK-AS1, RASA1, PCMTD1, CDK5RAP2, MAGI2, RAB2A, PRRC1, MAP4K3-DT, SCARB1, CFI, USP13, COX11, PRRC2C, TBCA, RBM14, HMGA2, RB1CC1, PTTG1IP, TBC1D8, RPTOR, UNK, TPP1, CDK19,
KANK1, LINC02008, YTHDC2, PIP5K1B, TBC1D5, SHANK2, MINK1, FRAS1, FBXL17, FAM168B, RALGAPA2, HSD17B12, STAMBP, URI1, VAV2, RNF19A, HLF, ZNF655, FMO5, OGT, AGPS, BRMS1L, ZNF529, CENPE, LINC01118,
SETD4, ADGRA3, C3, TRIO, CERT1, KDM4C, SIK2, UBE2K, TLK1, NF1, RAPGEF6, ACAD11, EPC2, FSIP2-AS1, TFB1M, VPS53, FCHSD2, KIF21A, AGAP1, FDFT1, ZFX, FBXW4, ZNF577, PRELID2, PAPSS1,
ATAD2B, SPCS2, DNAAF5, SERGEF, ASCC3, ST6GALNAC6, ITFG1, ZNF337, ASB1, ATXN1, AMFR, ABL2, CEP83, DNAAF9, BUD23, BLTP3A, PIKFYVE, SSBP1, UBE2H, MAP3K2, DNAJC25-GNG10, SMYD5, RPRD1B, TMEM245, PSMA1,
AFDN, TBC1D22A, ERG28, ENOSF1, IST1, CREB3L2, TMEM45B, BTBD7, BMS1, EPN1, GOLGB1, SFSWAP, LCORL, FOXJ3, ATXN2, HBP1, CLHC1, COG2, RALGAPA1, FANCL, PKN2, PHYHIPL, PIBF1, SMARCAD1, EXT1,
ROCK1, FADS2, DOCK7, MIA2, VEZT, KIFC3, FARP1, MTAP, MRPS6, DHRS2, TSPAN9, DISC1, EIF5A, EVL, TTC3, RABL6, SHQ1, DOCK1, SKP1, ATG4B, LAMC1, RHOXF1, VAC14, OTUD5, THEM6,
EEF1AKMT3, PCCA, C5, UBP1, LMAN2L, AIG1, ARHGEF18, ADK, SLC9D1, SESTD1, SLC38A5, KDM5D, TOP2B, ISY1-RAB43, PPM1A, ERBIN, PARP4, UBR4, FARSB, CNOT4, ACSS3, RBM33, LRRC1, PIAS1, THRB,
AP1AR, DCAF6, TAF1B, SNTB1, WDR37, C1GALT1, EEF1E1, CCDC91, SDCBP2-AS1, MAU2, DNHD1, NRIP1, ANXA5, LTV1, MALRD1, ITGB5, PLD1, SEPTIN10, KIAA0319L, NFAT5, GSR, ABCA11P, PSMA3-AS1, UGT2A3, APOL2,
RNF43, AMDHD2, UBE2D2, LARP4B, PDIA5, ATL2, EIF3A, SLC19A1, LINC00511, TAPT1-AS1, POLE4, SCAF8, BRD4, NFXL1, SDC2, SOS1, SLC23A2, METTL15, KMT2A, CTDSPL, EML4, P4HA1, EXOC6B, FOXO3, VPS54,
VTI1A, RNF24, ZNF326, XRN2, TBCD, ZMYM4, PPIG, CBR4, HDAC4, QTGAL, CERS6, LPGAT1, DTX2P1-UPK3BP1-PMS2P11, DOK6, SGCE, GOSR1, ATRX, TLN2, PICALM, SS18L1, MGAT4A, HGD, CYP51A1, PRIM2, AGFG1,
KIF1B, MAGI1, ZNF780B, TRIM33, TRAP1, WWC2, MYH10, GIPC2, DYM, MICU1, PHC2, ZMYND8, GNA12, TNRC18, USP40, BANP, STK3, COL18A1, CKMT2-AS1, PPCDC, ABCC2, CADPS2, DNAJB4, MBNL3, SLC30A7,
IQCB1, ZNF235, EIF2B3, STT3B, DBF4, NUDCD3, PRKCA, RALGPS2, ZKSCAN8, HISLA, PDE8A, RIPK1, SQLE, PC, SRRT, SCCPDH, SCFD2, SLC20A2, TSC22D1, PTCHD4, GLMN, MBD5, CRLS1, DLX6-AS1, IGF2BP2,
NKD1, LMAN1, VPS37A, CCDC90B, AMBP, RTN4, SREBF2, FOXP1, BIRC2, SLC25A37, RBM41, SRP54, HIBCH, ARID1A, GMDS-DT, MAPK6, PHKB, RANBP9, SLC39A14, LINC02428, DMTF1, ACAD9, HERPUD2, LRRTM4, TAS2R3,
NINL, ZMIZ1, UBE2V1, GPC3, MNAT1, MAP3K7, SELENOF, CLASP1, NDRG1, CUX1, SKI, GDI2, IPO11, CRYZ, PTPRF, DDC, PSME4, RPH3AL, RIC1, SH3BP4, RPS6KC1, SEC23A, SPC25, ZNF133, B4GALT1,
CNN3, ST3GAL3, FOXN3, EML6, DLEU1, ITCH, SPOPL-DT, ITGA2, CWC22, ABCG5, ABCC6, FMNL2, PPP4R1, RAB3GAP2, DOCK5, SIK3, STK24, ZZZ3, THUMPD3-AS1, ACACA, PSMD14, LAMA5, SLC22A3, GREB1, NSD2,
IGF1R, KMT2E, FAM120C, LNPK, AK4, CCDC6, TBCK, SEC63, MBNL2, CHMP4B, EEFSEC, ARB2A, ERC1, RFC3, PDCD10, ARHGEF28, SBF2, MAMDC2-AS1, ZFAND3, KIF5B, ZNF621, RPS4Y1, SPRED1, UBE3D, PABIR1,
MARCHF8, DIS3L2, SMARCA1, SPIDR, CUL5, DNAJC25, FARS2, HBS1L, RNF111, REEP5, ETV5, RCOR1, MIER3, PCNX1, CASC19, MGAT5, SOCS5, RPS6KA2, SHPRH, R3HDM1, CAMTA1, DNM1L, TNRC6A, SEC14L1, RAB3IP,
SLC38A4-AS1, SIRT7, CMSS1, PRKCZ, GPT2, ZNF91, MAP4K4, XPO6, LPIN2, TMEM181, PTBP2, REV3L, TAMM41, FBXO41, ZNF33A, CADM1, CAST, TRPM4, DNAH14, SNHG14, NADK2, UBE2Q2P2, MAPK1, CDC5L, SMARCC1,
MAFG, TARBP1, EPS15, DYRK1A, ZNF282, ARHGAP32, PTPN4, CHD9, MTSS1, LONP2, CTNNA1, RBPJ, ATP7B, TMEM123, CHCHD3, LHFPL2, CUL3, DENND5B, PRPSAP1, CCNI, LRMDA, ARMH4, DIPK1A, PYM1, QSER1,
PDK1, EPB41L5, NR1H4, SUPT3H, KIF13B, PUM1, PRRC2B, MMADHC-DT, LINC01176, RPAP2, UBE2E3, TNFRSF21, PELP1, CHEK1, ANPEP, ZNF518A, MAML2, DIDO1, ZNF12, TIA1, SMARCB1, VSNL1, RBM6, MBTPS1, TATDN2,
EEPD1, TFDP2, MTA3, SETD2, N4BP2L2, NCOA3, SCLY, HS2ST1, NKAPP1, ANKLE2, SCLT1, TTLL5, SAYSD1, TEX261, PACSIN2, WNK2, GBE1, FRMD3, MED14, NCOR2, DCTN1, BBX, BRAF, POM121, FBXW8,
APMAP, PTPN2, ARID4B, TMLHE, ELL2, RNF114, CMC1, VKORC1L1, UVRAG, FBXO31, RBM34, GAB2, PUM3, OSMR, N4BP1, ZCCHC14, ZNF124, FOXN2, PPP1CB, KPNA3, MANBA, MGST2, EPS15L1, CDK6, MECP2,
EP300, USP47, ST3GAL6, TNFRSF10D, RAB4A, MTX2, TRIM66, HPCAL1, ZNF275, CCNT2, R3HCC1L, GSK3B, UQCC1, ANKRD28, ZNF609, ZNF700, LRPPRC, HIBADH, FTO, QKI, PTP4A1, SEC23B, CXADR, CENPC, BAZ2B,
GLOD4, CEP43, LRP5, CEP295, COG5, LRBA, CDS2, ALG13, DHRSX, C1RL, PRH1, SCYL2, UGGT1, CD99, HSDL2, UBE2F-SCLY, LINC01399, CASP2, EOLA2-DT, RSF1, WAC, PIK3C3, PTEN, LINC01909, PAWR,
MAPK14, MIR4713HG, DESI1, COP1, AGO3, ROBO1, ASPH, WTAP, NR6A1, EPS8, TCAF1, HSD17B7P2, FER, MLLT10, ZC3H3, ARPIN-AP3S2, BTBD10, DHCR24, LPP, A2M, PNPLA3, SLC35F5, BIRC6, BACH1, PDE3B

RNA-binding protein and cell line: MATR3 HepG2
